Organism: Mus musculus
Source: TFLink, small-scale evidence

Targets (7):
- Otx2 (orthodenticle homeobox 2): inferred by curator [TRRUST]; PMID 29087512, 22566684
- Tnc (tenascin C): inferred by curator [TRED]; PMID 17202159
- Gnrh1 (gonadotropin releasing hormone 1): inferred by curator [TRRUST]; PMID 11875100, 29087512
- Serpine2 (serine (or cysteine) peptidase inhibitor, clade E, member 2): inferred by curator [TRED]; PMID 17202159
- Nes (nestin): inferred by curator [TRRUST]; PMID 29087512, 18349072
- Pax3 (paired box 3): inferred by curator [TRRUST]; PMID 29087512, 22290434
- Cited1 (Cbp/p300-interacting transactivator with Glu/Asp-rich carboxy-terminal domain 1): inferred by curator [TRED]; PMID 17202159

Transcription factor: Pou3f2 (POU domain, class 3, transcription factor 2)
